Organism: Saccharomyces cerevisiae
Source: YeastEnrichr library GO Biological Process 2018
Set type: genes annotated to a Gene Ontology biological process

Genes (45):
- ASP3-1 (asparaginase ASP3-1)
- ASP3-2 (asparaginase ASP3-2)
- ASP3-3 (asparaginase ASP3-3)
- ASP3-4 (asparaginase ASP3-4)
- ATG5 (Atg5p)
- ATG7 (Atg7p)
- ATG8 (ubiquitin-like protein ATG8)
- DCS1 (5'-(N(7)-methyl 5'-triphosphoguanosine)-(mRNA) diphosphatase)
- DCS2 (5'-(N(7)-methyl 5'-triphosphoguanosine)-(mRNA) diphosphatase)
- DDR2 (Ddr2p)
- DPL1 (sphinganine-1-phosphate aldolase DPL1)
- ELM1 (serine/threonine protein kinase ELM1)
- ENA1 (Na(+)/Li(+)-exporting P-type ATPase ENA1)
- ERT1 (Ert1p)
- GSM1 (Zn(II)2Cys6 transcription factor GSM1)
- GTR1 (Rag GTPase GTR1)
- GTR2 (Gtr2p)
- HST4 (NAD-dependent histone deacetylase HST4)
- IML1 (GTPase-activating protein IML1)
- IRS4 (Irs4p)
- KOG1 (ubiquitin-binding TORC1 subunit KOG1)
- MIG1 (transcription factor MIG1)
- MTL1 (Mtl1p)
- NPP1 (nucleotide diphosphatase/phosphodiesterase NPP1)
- NPR2 (nitrogen permease regulating protein NPR2)
- NPR3 (Npr3p)
- PEP4 (proteinase A)
- PHM8 (bifunctional nucleotidase/lysophosphatidic acid phosphatase)
- PHO4 (phosphate-sensing transcription factor PHO4)
- PHO5 (acid phosphatase PHO5)
- PRB1 (proteinase B)
- REG1 (protein phosphatase regulator REG1)
- RIM15 (protein kinase RIM15)
- SIP2 (Sip2p)
- SIP5 (Sip5p)
- SNF1 (AMP-activated serine/threonine-protein kinase catalytic subunit SNF1)
- SSB1 (Hsp70 family ATPase SSB1)
- SSB2 (Hsp70 family ATPase SSB2)
- TAX4 (Tax4p)
- VHR1 (Vhr1p)
- VPS30 (beclin 1)
- YKR075C (uncharacterized protein)
- YOR062C (uncharacterized protein)
- YPF1 (aspartic endopeptidase)
- ZPR1 (zinc finger-containing protein ZPR1)

Gene list: cellular response to starvation (GO:0009267)
